Organism: Homo sapiens
Source: Probes & Drugs

Targets (6):
- GSK3A (glycogen synthase kinase 3 alpha): inhibitor; biochemical pActivity 6.07
- PRKCB (protein kinase C beta): biochemical pActivity 5.02
- TBK1 (TANK binding kinase 1): biochemical pActivity 5.65
- ATM (ATM serine/threonine kinase): inhibitor; biochemical pActivity 6.85
- MTHFD1 (methylenetetrahydrofolate dehydrogenase, cyclohydrolase and formyltetrahydrofolate synthetase 1): inhibitor; biochemical pActivity 6.76
- PRKCG (protein kinase C gamma): biochemical pActivity 5.02

Compound: RO0319317-000
